Organism: Homo sapiens
Source: Harmonizome dataset GEO Signatures of Differentially Expressed Genes for Diseases
Set type: disease perturbation
Association: gene-disease associations by differential expression of gene following disease perturbation
Measurement: gene expression by microarray

Increased expression (300):
SMC4, TPT1, PLXNB2, MCL1, PNCK, SLC39A4, SLC50A1, KDM3B, SLC3A2, ANXA3, EIF1B, MAFK, GSTM5, TXNRD1, GSTP1, FYRD1, PSMA7, H2AZ2, FTH1, GCLC, PRDX6, RPL7, VMP1, PRKAB1, RPL7A,
DDR1, BAX, LXN, TMEM43, RAB23, RPL10A, RPS7, IMPDH2, SPARC, PTGR1, SFR1, ILK, VASP, DEF8, GPX1, DDT, CARHSP1, HLTF, NPHP1, SHROOM3, TALDO1, REXO2, ZZZ3, CHUK, TRIP6,
RPS5, RNF19B, ACTR2, CNN3, TXNIP, PRDX1, NFKBIA, GOLPH3, H1-2, BAG3, PON2, TWF1, JUND, CLTB, DIP2B, PTOV1, EEF1A1, RPS26, DAG1, CDC42SE1, ARPC2, TBC1D23, TFCP2L1, CCN2, EPB41L4A,
ACTG1, HOPX, TMTC2, VPS26C, CBFB, UBC, NTPCR, BBS9, UBR4, HMOX1, CCND3, CP, FOXJ1, FABP7, ZNF207, FIBP, PXMP2, ADM, PCID2, CAT, TMED2, C8orf33, RIT1, TBCK, CSTF3,
RAE1, RIC8A, GNA13, MCM3, PDLIM7, XIRP1, TP53, PKIB, SKI, LRP1, TAX1BP3, TXNDC9, BMP1, SERINC3, BLOC1S1, GPC4, NRAS, ZNF362, EEF2, ADAM9, PLA2G7, TARS1, GTF2H1, ADAM10, ZMAT3,
SBF2, SGK1, GLRX3, CTNNB1, CAPNS1, SORBS1, BRI3, KLF6, TXNDC12, AMOTL2, ID4, RPL6, IGFBP3, AK3, LZTFL1, NUDT9, CXCL2, EIF1AX, RPLP0, UNG, FTO, DNAJC2, DDX19A, TBC1D14, FXYD1,
UBXN4, TM7SF3, SRM, SLC7A11, MRPS17, FSTL1, SYS1, PEA15, ITGB1, LATS2, INPP5B, SQSTM1, ST13, SLC44A2, RAB8A, NKAIN1, HEBP1, CDT1, PIK3R1, KIF22, HINT1, PLXND1, STK40, UFD1, MED12,
KIF1C, NUP62, CAPZA1, DDX1, GTF2H4, CDK5RAP3, G3BP1, NFE2L2, NUCLEOLIN, PRPF31, DBI, IARS1, MAEA, GSR, HEY1, RACK1, TAGLN2, CACUL1, ATP6V0E1, AP1M1, ITGB5, CHD1L, ESD, OSTC, DPF2,
CEL, GPX3, NOP58, GAS1, ASRGL1, CHD4, FAM107B, ZDHHC6, SAP30L, CAPZB, IGF1R, HSD3B7, FN1, ERP44, ABHD5, RASSF5, CTNNAL1, RNF19A, APEX1, RBM38, IKBKE, NRIP1, MRPL45, MRPL48, SMPD2,
RPL18, SOAT1, WDR7, CORO1A, GNG5, LBR, IDH2, CCNB2, MAPRE1, METTL8, EHHADH, WDR74, SURF4, PTPN1, ENO3, ACSS1, SRXN1, SMPDL3A, IMP3, SMARCC1, RPS2, SLC22A5, DCUN1D5, ATG4B, UTP4,
EIF4A3, TMOD3, SGCB, EEIG1, USP19, NANS, IKBKB, NOP16, WHR1, ID3, KPNA2, EMC8, WWC1, EXOC7, RHOU, LGALS9B, CDCA7L, IL4R, TOP3A, SMAD2, MOB1A, EMP3, CYP4A22, CD2, HBEGF,
SIX6, GTPBP4, MRPL30, SINHCAF, CBFA2T2, HSPB8, LYL1, CEBPD, TMEM165, UGDH, CEBPB, ODC1, KIF1A, PSMD3, ADRB2, USP24, GPN3, CPS1, ZNF688, SARDH, GDF15, EMP1, SLC4A1, MIDN, SNX6

Decreased expression (300):
TPI1 ITM2C NDUFAB1 NDUFB8 PDK3 GPD2 CCT7 EIF2S3 SNX3 AHCYL1 PKM CDK2AP1 NDUFA5 ABHD16A PABPN1 GPS1 KIF3C YIPF5 PGM1 PSME3 NUDT3 NEURL4 AP4S1 TRAPPC2L SON
NDUFB3 OSBPL1A ACOT7 CHCHD10 NFS1 PUM2 CDR2L TMEM97 NAMPT EML5 PRDX5 CDC123 NPY TMEFF2 PHKG1 FKBP4 HCFC1R1 GET3 USP3 LYSMD2 SAMM50 RASGRP2 TUBB4A SNU13 ALDOA
PLEKHB2 GTF2I HPRT1 MORF4L2 COX6A1 SLU7 GTF3C2 MTSS2 FMC1 PGK1 EHMT2 SMYD5 GJB2 SRP9 NEFH RAB3B PPIA SLC4A3 PYGM CERK GUK1 ATP6V0B LYPLA1 SOD1 AARS1
FRYL UBTF ANGEL2 MAP2K4 GHITM HCN2 CA2 PSMD4 SLC22A17 GOLGA4 DSTN DENND5A MRPS21 ADPRH DNAJA3 GDI1 AP2A2 SIN3A TSLIG3A RNF14 ATXN10 ANKRD46 WDR75 CYC1 MARCHF6
RAB7A CTSF CA4 CAV1 LRBA CCNDBP1 ABCA2 NDUFA9 ERGIC3 GRIA1 PACRG ABCB9 YWHAH ATP1A2 RAN MYLK MAPK6 ADARB1 ATP6V1E1 NPDC1 TSNAX CDIPT SLC6A9 BSG SLCO3A1
COA3 SEC31A FKBP2 INTS3 TUBA4A CDC42SE2 PRDX2 NDUFV1 RPUSD3 EGLN1 EIF3D RPN1 ATP6V0C TMUB2 GRK5 SFXN1 MRPS28 ENTPD4 RND2 GABARAPL1 SUMO1 GNB1 SCP2 MDK NTSR2
CSDE1 UPP2 TRH FH ADGRL2 CALB2 GARS1 ATP6V1B2 DCAF1 ATG5 EPN1 THOC7 MTOR TH OLFM1 EIF5 METTL18 TIMM9 MDH2 KGD4 DAP3 DFFA CORO1C RAD23B SERF2
NRSN1 MOGS ADAM11 PSMA2 SUMO3 PSMD6 SH3GL1 CXorf38 MAPT MGLL PLD3 LIN7B ISLR UBA2 SDHB DIO2 DLG1 UBA5 REPS1 ALDOC CHGB THRSP CHGA DDX18 KCTD12
PKP4 COPE ELOVL6 OCIAD1 MYH14 STIM1 CD47 PTPRM RAMAC NDUFV3 NAA35 RAB4B DDX25 AIP PNKD RNF5 SPOUT1 WNK2 MTX2 NDUFS1 AK4 NDUFB11 ATP6V1H PCLO PSAP
FKBP1A TMEM167A RECQL RAMP1 BCKDHB INPP5J PPP3R1 USP5 ORC6 STARD10 PGAM1 SNAP25 ARF1 UBLCP1 PRG2 SCN1B CRY2 SMAP2 ABHD8 RAB3IP ELMOD3 SLC32A1 CYB5B FADS1 SARNP
NTAN1 MKRN2 ZMYM4 SUCLG1 PRNP DGUOK GLUL EIF3C ADGRB1 STX6 LTBP4 CUL4A ARHGDIG GTF2F1 GLRX MAP2K5 DTYMK WTAP RPP21 HSPD1 ERMP1 CIITA ACO2 CDC37 PREPL
TOMM40 AAMP TCEAL9 ROGDI HIF1A MAP1LC3A SIPA1L2 IGF1 SUCLA2 ENSA NICN1 RYR3 COX7A2 HINT2 CTNND1 RAF1 RNASEK TMEM38B VPS25 ACTR10 MTX1 FGFR1OP2 RAB5A ATP9A DNAJC10

Gene set: Alexander Disease_CNS - Brain - Olfactory Bulb (MMHCC)_GSE977
Study: GSE977
Link: http://www.ncbi.nlm.nih.gov/geo/query/acc.cgi?acc=GSE977
